nuclear division
Homo sapiens, Gene Ontology annotations

The division of a cell nucleus into two nuclei, with DNA and other nuclear contents distributed between the daughter nuclei.

Identifier: GO:0000280
Parent terms: is a organelle fission
Child terms with annotated genes: meiotic nuclear division (151); mitotic nuclear division (163)
Aspect: biological process
Evidence codes: IEA electronic annotation

Genes annotated directly: involved in, IEA (6):
CENPE, ESPL1, PLK1, SKA1, TTK, WAPL

Further genes annotated to more specific terms (295):
AAAS ABRAXAS1 ABRAXAS2 AKAP8 AKAP8L ANKLE1 ANKLE2 ANKRD31 ANKRD53 ARHGEF10 ASZ1 ATM AURKA AURKB AURKC BAG6 BANF1 BCCIP BECN1 BIRC5 BOD1 BRCA2 BRDT BRIP1 BRME1
BROX BTBD18 C14orf39 C1orf146 CATSPERZ CCDC61 CCDC66 CCDC86 CCNA1 CCNB1 CCNB1IP1 CDC23 CDCA8 CDT1 CENPA CENPC CENPI CENPS CENPX CEP192 CHAMP1 CHEK2 CHMP1A CHMP1B CHMP2A
CHMP2B CHMP3 CHMP4A CHMP4B CHMP4BP1 CHMP4C CHMP5 CHMP6 CHMP7 CLASP1 CLASP2 CNTD1 CTDP1 CUL3 CYP26B1 DCAF13 DCTN2 DDB1 DDX4 DIS3L2 DLGAP5 DMC1 DNMT3L EME1 EME2
EML3 EML4 EPS8 ERCC4 EREG FANCD2 FANCM FBXO47 FIGNL1 FIRRM FLNA FMN2 FOXJ2 FOXJ3 GOLGA2 GSK3B H3-3A H3-5 H3-7 H3Y1 H3Y2 HFM1 HORMAD1 HORMAD2 HSF2BP
HSF5 HSPA2 IHO1 INCENP ING2 INO80 KANSL1 KANSL3 KASH5 KATNB1 KCTD19 KIF11 KIF14 KIF15 KIF18A KIF18B KIF22 KIF23 KIF25 KIF2A KIF2C KIF3B KIF4A KIF4B KIFC1
KLHDC3 KLHDC8B KLHL22 KMT5A KNL1 KNSTRN KNTC1 KPNB1 LSM14A M1AP MAD1L1 MAEL MAJIN MAP10 MAP9 MAPRE1 MARF1 MEI1 MEI4 MEIKIN MEIOB MEIOC MIS12 MISP MLH3
MND1 MOV10L1 MRE11 MSH4 MSH5 MUS81 MYBL1 MZT1 NCAPD2 NCAPD3 NCAPG NCAPG2 NCAPH NCAPH2 NDC80 NDE1 NDEL1 NIPBL NSL1 NUDC NUF2 NUP62 NUSAP1 ORC4 P3H4
PHF13 PIBF1 PINX1 PPP1CC PPP2R2D PRC1 PRDM9 PRICKLE1 PSMC3IP PSRC1 PTEN PTTG1 PTTG2 PTTG3P RAB11A RAB24 RACGAP1 RAD21 RAD50 RAD51 RAD51B RAD51C RAD51D RAD54B RAD54L
RAN RANGRF RBM46 RCC1 REC8 REEP3 REEP4 RHOA RMDN1 RMI1 RNF212 RNF212B RPL10L RRS1 SEH1L SFR1 SGO1 SGO2 SHCBP1L SHOC1 SIRT2 SIRT7 SKA2 SKA3 SKP1
SLC25A31 SLC2A8 SLX4 SMC1A SMC2 SMC3 SMC4 SPAG5 SPAST SPATA22 SPDL1 SPDYA SPICE1 SPIDR SPIRE1 SPIRE2 SPO11 STAG1 STAG2 STAG3 SUN1 SWI5 SYCE1 SYCE1L SYCE2
SYCE3 SYCP1 SYCP2 SYCP3 TAF1L TDRD12 TDRD9 TDRKH TENT4A TERB1 TERB2 TESMIN TEX11 TEX12 TEX14 TEX15 TEX19 TOP2A TOP2B TOP6BL TPX2 TRIM75 TRIP13 TTN TUBB8
TUBG1 TUBG2 UBE2C UBE2I UBE2S UBR2 UHRF1 USP16 VPS4A VPS4B WASHC5 WEE2 WRAP73 ZCWPW1 ZNF207 ZNF541 ZSCAN21 ZSWIM7 ZW10 ZWINT
